GAD Gene-Disease Associations
Organism: Homo sapiens
Source: Harmonizome
Gene-disease associations curated from genetic association studies

IL1B, IL1RN, TNF (duodenal ulcer; gastrointestinal diseases; helicobacter infections; stomach neoplasms; stomach ulcer; stomach; ulcer; disease cluster belonging to disease group cancer (Genetic Association Database))
GSTM1 (endometriosis; leiomyoma; neoplasms, hormone-dependent; uterine neoplasms; disease cluster belonging to disease group cancer (Genetic Association Database))
IFNGR1 (carcinoma; gastritis; helicobacter infections; stomach neoplasms; disease cluster belonging to disease group cancer (Genetic Association Database))
IL4R (multiple sclerosis(ppmultiple sclerosis); disease cluster belonging to disease group immune (Genetic Association Database))
F12 (myocardial infarction; venous thromboembolism; disease cluster belonging to disease group cardiovascular (Genetic Association Database))
TP53 (cell transformation, neoplastic; epidermodysplasia verruciformis; papillomavirus infections; skin neoplasms; disease cluster belonging to disease group cancer (Genetic Association Database))
ACE, AGT, AGTR1 (chronic renal failure; kidney failure, chronic; uremia; vesico-ureteral reflux; vesicoureteral reflux; disease cluster belonging to disease group renal (Genetic Association Database))
ACE, GSTM1, GSTT1 (brain ischemia; cerebrovascular disorders; disease cluster belonging to disease group cardiovascular (Genetic Association Database))
NOD2 (crohn disease; crohn's disease; osteomyelitis; unspecified osteomyelitis nos; disease cluster belonging to disease group immune (Genetic Association Database))
IGFBP3 (insulin-like growth factor-3; retinol; disease cluster belonging to disease group unknown (Genetic Association Database))
XRCC3 (chromosome aberrations; chromosome abnormality; conjunctivitis; peripheral nervous system diseases; precancerous conditions; skin diseases; disease cluster belonging to disease group cancer (Genetic Association Database))
CYP1B1 (cardiovascular diseases; lung diseases; neoplasms; disease cluster belonging to disease group cardiovascular (Genetic Association Database))
NBN (breast neoplasms; chromosome breakage; colorectal neoplasms; genital neoplasms, female; mammary neoplasms; neoplasms; nijmegen breakage syndrome; stomach neoplasms; disease cluster belonging to disease group cancer (Genetic Association Database))
SLC6A4 (sexual dysfunction, physiological)
SERPINA1 (alphal-antitrypsin deficiency; disease cluster belonging to disease group other (Genetic Association Database))
APOA5, PPARA (cholesterol; triglycerides; disease cluster belonging to disease group metabolic (Genetic Association Database))
APOE, HSD3B1, IL1B, TP53 (diabetes mellitus, type 2; uremia; disease cluster belonging to disease group metabolic (Genetic Association Database))
FH (cutaneous and uterine leiomyomata; disease cluster belonging to disease group other (Genetic Association Database))
OGG1, XRCC1, XRCC3 (dna damage; micronuclei, chromosome-defective; disease cluster belonging to disease group other (Genetic Association Database))
LPL (myocardial infarction; stable angina of effort; disease cluster belonging to disease group cardiovascular (Genetic Association Database))
ADRA2B (intima-media thickness; flow-mediated dilation of the brachial artery; disease cluster belonging to disease group cardiovascular (Genetic Association Database))
CRP, GP1BA, ITGA2, ITGA2B, ITGB3 (apoplexy; recurrence; stroke; disease cluster belonging to disease group cardiovascular (Genetic Association Database))
AGT, INS (insulin response to oral glucose; disease cluster belonging to disease group metabolic (Genetic Association Database))
THBS1 (brain hemorrhage; stroke; stroke, lacunar; disease cluster belonging to disease group cardiovascular (Genetic Association Database))
HBB (anemia, sickle cell; heterozygous haemoglobin s; malaria; sickle cell anemia; sickle cell trait; disease cluster belonging to disease group hematological (Genetic Association Database))
GSTT1 (dna damage; infertility, male; varicocele; disease cluster belonging to disease group reproduction (Genetic Association Database))
SMARCB1 (rhabdoid tumor; Rhabdoid tumor (RT) is an aggressive pediatric soft tissue sarcoma that arises in the kidney, the liver, the peripheral nerves and all miscellaneous soft-parts throughout the body. RT involving the central nervous system (CNS) is called atypical teratoid rhabdoid tumor (ATRT; see this term). (Orphanet Rare Disease Ontology, Orphanet_69077))
HBA1 (alpha thalassemia; alpha-thalassemia; fetal diseases; disease cluster belonging to disease group unknown (Genetic Association Database))
LIPG (cholesterol, hdl; triglycerides; lipoprotein; disease cluster belonging to disease group metabolic (Genetic Association Database))
ITGAM (lupus erythematosus, systemic; nephritis; disease cluster belonging to disease group immune (Genetic Association Database))
